Organism: Homo sapiens
Source: miEAA, GO Annotations indirect mature

microRNAs (56):
- hsa-miR-101-3p
- hsa-miR-106a-5p
- hsa-miR-106b-5p
- hsa-miR-1200
- hsa-miR-1255a
- hsa-miR-1255b-5p
- hsa-miR-1273h-3p
- hsa-miR-1303
- hsa-miR-142-3p
- hsa-miR-144-3p
- hsa-miR-146b-3p
- hsa-miR-16-1-3p
- hsa-miR-17-5p
- hsa-miR-18a-3p
- hsa-miR-1913
- hsa-miR-200a-5p
- hsa-miR-200b-5p
- hsa-miR-20a-5p
- hsa-miR-20b-5p
- hsa-miR-216a-5p
- hsa-miR-224-3p
- hsa-miR-302a-5p
- hsa-miR-3121-3p
- hsa-miR-3173-5p
- hsa-miR-324-3p
- hsa-miR-3609
- hsa-miR-3678-3p
- hsa-miR-4255
- hsa-miR-4324
- hsa-miR-4682
- hsa-miR-4694-3p
- hsa-miR-4709-3p
- hsa-miR-4727-5p
- hsa-miR-4778-5p
- hsa-miR-4796-3p
- hsa-miR-496
- hsa-miR-5001-3p
- hsa-miR-519d-3p
- hsa-miR-522-3p
- hsa-miR-526b-3p
- hsa-miR-544b
- hsa-miR-548ah-5p
- hsa-miR-548av-5p
- hsa-miR-548c-3p
- hsa-miR-548k
- hsa-miR-548l
- hsa-miR-630
- hsa-miR-6516-5p
- hsa-miR-6738-3p
- hsa-miR-6744-5p
- hsa-miR-6799-3p
- hsa-miR-7154-5p
- hsa-miR-7976
- hsa-miR-8054
- hsa-miR-8060
- hsa-miR-93-5p

microRNA set: nitric oxide metabolic process (GO:0046209)
